ZNF76 (zinc finger protein 76)
Homo sapiens, ChEA3 tissue library, retina

Content: genes co-expressed with the factor in samples of this tissue

Co-expressed genes (300):
KLC4, DTX3, WASH2P, IGSF9, KIF21B, AMT, GALT, BBS1, NECTIN1, WASH3P, IFT122, BIN1, PCBP4, ARHGEF4, COQ4, CNNM3, KLHDC3, IFT172, VPS52, CPT1C, WASH6P, ABHD16A, WBP1, EVL, MCF2L,
MSI1, UQCC2, VPS26B, SLC41A3, ULK3, CUL9, DAB2IP, NISCH, NDN, IP6K2, IL11RA, SALL2, NPRL2, CDK20, TSPOAP1, ZNF862, ZNF853, PPOX, MTFR1L, DNMT3A, BEND5, HSD17B8, ARFGAP2, GDF11, EHMT2,
CSPG5, CACFD1, P4HTM, USP21, LMO1, SLC37A4, ZNF32, FAM193B, ACRBP, MARCHF8, ZNF513, ZNF687, NDUFA10, SEPTIN5, MRPS21, COQ10A, ATP8A1, SPTBN2, SCMH1, FAM78B, FO538757.1, RP11-281O15.7, RNF130, COA5, WDR6,
SLC25A29, CFAP90, TMEM254, MAGEF1, IPO13, PNCK, TMEM9, EFS, SEMA4G, MAPRE3, FAAH, PODXL2, KLHDC2, LRRC75B, PRPF40B, GLT1D1, HID1, GNB3, CELF3, SIRT3, CLSTN3, DIPK1B, RBM4, DENND6B, GPSM1,
SMPD3, USP19, NDUFS2, CDH23, APBB3, BTRC, UFC1, SETDB1, ENOX1, AGBL5, BRSK2, DENND2A, DXO, THRA, MED8, DCHS1, RP4-740C4.5, CNMD, DCLK2, PGAP3, ALDH5A1, EXD2, CTNND2, PDIA2, ZNF512,
PCDHGA3, ELFN1, TMEM151B, PHACTR1, ASPRV1, SEMA4C, TMEM94, SPAG8, RALGDS, PAN2, KLHDC8A, TSPAN11, PLEKHA7, BRF2, DALRD3, CAMSAP3, AUTS2, EIF2B4, EIF2B5, ZXDC, NYNRIN, ZSCAN31, MYO7A, ACAP3, ZNF502,
ING4, EPHX2, POLR2G, TSPYL3, F7, GOLGA7B, ABHD14A, CNKSR1, ZSCAN1, TTYH2, FAM229B, RNF5, CREB3L4, CCDC167, FAM110B, CSTF2T, ARMH1, COX6C, PLXNB1, CYFIP2, GTF2IRD1, ACAD8, APBB1, CEP68, PLA2G6,
TMEM8B, COX20, APC2, CCDC28B, POMT1, ACTL6B, SORCS2, SATB1, SUPT7L, GCK, MTSS1, SRRM3, GDPD5, PATZ1, MVB12B, UBXN10, RALGPS1, PGAM2, KAT8, VPS28, ABCC8, RXRG, CHRNA3, MRPS25, SDR39U1,
CNPY4, ENSA, CERS4, RP11-108M9.5, GSTA4, RPS27, FLRT1, SDHAP3, AIFM3, ASIC4, DCAF8, ACVR1B, ZSCAN26, CACNA2D2, CIRBP, TMEM37, TMEM201, IFT27, PRSS30P, FOXO6, PGBD5, PLEKHH1, MED24, RBP1, GAREM2,
VASH1, DCTN3, DMAP1, IGDCC4, CEP164, GBA2, EPM2A, HDAC6, FUZ, PTOV1, TBKBP1, PI4KAP2, SLC35E2B, PNMT, NMNAT3, GRM6, KATNIP, SARDH, TRIB2, PCDHGA6, TMEM216, CAND2, RBM23, CHTOP, TMEM198,
EBF4, OR7E14P, SSBP3, AC000095.9, TSTD1, ZDHHC4, ZNF672, ZKSCAN7, ADGRL1, TSPAN9, CHST10, IFT22, SYBU, RGS12, RNF220, LHX2, PIANP, CMTR1, LY6H, TARS2, TMEM175, WASH7P, RBM4B, RNF44, BRINP1,
PCIF1, HDAC5, OGDHL, LANCL2, CPNE5, PLEKHA6, MROH7-TTC4, RP11-163O19.8, DNALI1, POMGNT2, MST1, SFTPD, THYN1, WASHC1, KBTBD7, CLEC18A, ATP5MC2, MPRIPP1, MAGEL2, DRC3, LRRC56, SEMA5B, AP4M1, STK11IP, HCRTR2
